GO term: PRC1 complex
Species: Bos taurus
Database: Gene Ontology annotations
Description: A multiprotein complex that mediates monoubiquitination of lysine residues of histone H2A (lysine-118 in Drosophila or lysine-119 in mammals). The complex is required for stable long-term maintenance of transcriptionally repressed states and is involved in chromatin remodeling.
Identifier: GO:0035102
Synonyms: Polycomb repressive complex 1
Parent terms: is a nuclear ubiquitin ligase complex; is a PcG protein complex
Aspect: cellular component
Evidence codes: IBA biological aspect of ancestor; IEA electronic annotation

Genes annotated directly (1):
- CBX2 (chromobox 2): part of, IEA; IBA

Genes annotated directly: part of, IEA (5):
- CBX7 (chromobox 7)
- PHC3 (polyhomeotic homolog 3)
- RNF2 (ring finger protein 2)
- RING1 (ring finger protein 1)
- SAMD7 (sterile alpha motif domain containing 7)

Genes annotated directly: part of, IBA; IEA (4):
PHC1, BMI1, CBX4, PCGF2

Genes annotated directly: part of, IBA (5):
- PCGF1 (polycomb group ring finger 1)
- PCGF3 (polycomb group ring finger 3)
- PCGF5 (polycomb group ring finger 5)
- PCGF6 (polycomb group ring finger 6)
- PHC2 (polyhomeotic homolog 2)
